Transcription factor: ZNF365 (zinc finger protein 365)
Species: Homo sapiens
Database: ChEA3 tissue library, colon
Content: genes co-expressed with the factor in samples of this tissue

Co-expressed genes (300):
ANKLE1, ANKRD20A19P, AP002962.1, EFCAB6, HYDIN, POTEC, ATP5F1AP10, TMEM213, BEND6, LDHAL6CP, SLC7A14, KCNV1, TTC34, MEIG1, HTN1, ZNF37A, ZC3H11D, CSMD3, RP11-678L1.1, FAR2P1, TCTN1, TRAPPC3L, DEFB108B, ADAMTS16, CACNB4,
CYB5R5, GLIPR1L2, FGF13, NXNL2, RP11-429P3.2, AC008072.1, MGAT4C, TNR, EPPIN, SHC4, XRCC2, CFL1P1, AC004076.7, FAM47E, CFAP69, TMPRSS12, CCDC169, CYP46A1, TPH2, ERVW-1, FAM227A, ANKUB1, OLA1P3, ACBD7, CCDC30,
PPIAL4G, RP4-775D17.1, ZNF480, INTU, FAM241A, L2HGDH, CPN2, DYNAP, RPL7P34, RP5-1000K24.2, FBXO15, BEST3, ADAM32, RP11-484L7.2, CCDC122, SCART1, CCDC144A, RP1-91J24.1, RP11-749H20.3, LCLAT1, TIGD1, TRPM3, RP11-574M7.1, PRDM7, SPTLC3,
GTF2IP7, PARP15, RP11-169L17.3, OPRM1, TMC2, RP5-1063M23.3, ZSCAN30, IFNW1, CFAP92, ZYG11A, ST8SIA5, HTRA4, SV2C, CEP89, RPS4XP5, RBM28, SCD5, ZFP42, TEX9, TTC7B, HMGB3P2, KLRD1, PPP5D1P, TPRXL, GPR137C,
MDGA2, IQCF3, C8orf34, PCDHA4, FBXO40, AC074141.3, UNC80, IZUMO1, CGA, SRD5A1, PRDM14, CLN5, PLEKHD1, ARHGAP22, PGBD2, RPS2P45, TOGARAM2, TMPRSS11B, SSTR2, ZNF445, ZNF471, EFCAB3, DELEC1, GALR1, DNAH11,
EFCAB12, SEC14L6, GBP6, FAM228B, CCDC38, ZNF780A, CTCFL, SPATA6L, SULT1C5P, RP11-386B13.1, SLC24A2, CFAP251, TRIM49B, SLC16A10, FBXW12, WHAMMP3, NFX1, ZNF382, RP11-453N18.1, DRC8, RPAP2, GRM1, AP4S1, DCAF4L2, ANKRD30A,
CFAP74, CCDC144BP, KYNU, KLF17, ZNF37BP, KIR3DX1, MYO16, DENND2C, TEX35, MTRFR, KIF6, ZNF670-ZNF695, MIPOL1, ZNHIT3, ORC4, DDHD1, ANKRD20A8P, AKR1B15, PLEKHA1, CAPS2, ANKRD20A3P, KCNB1, PLA2G4D, RGSL1, SLFN12L,
CCDC81, RP11-455G16.1, SIGLEC15, GCSAML, CFAP221, CRPPA, MGAT4EP, TECRL, MAGI2, SCRG1, TRIM64B, SFXN2, NOPCHAP1, SLC1A6, KCNMB3, CASP14, SHISA9, KIAA2012, ZNF585A, CCDC83, OR7D2, CYSLTR1, POU5F2, ACSM2A, TCAF2,
SPTA1, TP63, TCF23, FTO, ACOXL, PKD1L2, WDPCP, ZNF562, DNAH8, WHAMMP2, TGM5, CYP4F8, SUCLG2P4, PLA2G2C, ADCY2, ASB18, MYO15A, STK33, FAM186A, CTD-2554C21.2, TRIM73, HNRNPA1P54, MCF2L2, NTRK3, ASPA,
CEACAMP10, OR11A1, ZNF493, TNFRSF9, DBT, TPTE, IGFL4, ZNF333, AL023806.1, CDKL5, NDE1P2, SLC9A4, NME7, ZNF774, RP11-58E21.1, WTIP, ZNF542P, CEP41, PUS7L, XKR5, METTL8, ANKRD18B, MORC4, CACNA1A, HSP90AB7P,
CDIN1, TRPM1, UNC13C, CORIN, GLB1L3, C8orf74, RP1-69B13.2, KCNG4, LPIN1, NANOG, RPL3L, KCNE1, APELA, RPS3AP24, LINC02898, SLC13A4, A2ML1, SEC14L3, CDH7, TOPAZ1, PRDM5, ZDHHC15, RP11-402K9.1, BSND, ARHGAP28,
SLC22A25, TMEM192, PNLIPRP1, RP11-111M22.2, CA6, CPAMD8, RDH16, SRGAP1, ZNF225, SLC16A7, KRT16P4, NLRP13, C2orf92, DNM1P46, GADL1, APOL4, MYLK3, ZFP82, FAM151B, CECR7, RPL7L1P10, ZKSCAN3, AC063976.7, PRAMEF22, CTD-2369P2.10
